Gene list: zeb2
Organism: Homo sapiens
Source: Harmonizome dataset GeneRIF Biological Term Annotations
Set type: biological term
Association: gene-biological term associations from literature-supported statements describing functions of genes
Measurement: association by literature curation
zinc finger E-box binding homeobox 2. The protein encoded by this gene is a member of the Zfh1 family of 2-handed zinc finger/homeodomain proteins. It is located in the nucleus and functions as a DNA-binding transcriptional repressor that interacts with activated SMADs. Mutations in this gene are associated with Hirschsprung disease/Mowat-Wilson syndrome. Alternatively spliced transcript variants have been found for this gene.[provided by RefSeq, Jan 2010] (NCBI Entrez Gene Database, 9839)

Genes (44):
AKT1, CBLB, CDH1, CHRM3, CHRNA7, CTNNB1, EDN3, FOXQ1, GDNF, GH1, IGF1, ITGA5, JUN, KLF4, LBX1, MAPK8, MAPK9, MEOX2, MIR101-1, MIR141, MIR153-1, MIR153-2, MIR200A, MIR200B, MIR200C,
MIR205, MIR429, MIR4782, PNPO, PXDN, RET, SCN1A, SKI, SMAD3, SNAI1, SOX17, SP1, TGFB2, TP53, USP14, VCAN, VRK2, ZEB1, ZEB2
